# neuropeptide activity

Organism: Homo sapiens
Source: Gene Ontology annotations
Aspect: molecular function
Evidence codes: IDA direct assay; ISS sequence or structural similarity

The receptor ligand activity of any polypeptide expressed in, and secreted from a neuron.

Genes annotated directly (8):
- HCRT (hypocretin neuropeptide precursor): enables, IDA (has input HCRTR1) PMID:9491897; IDA (has input HCRTR1; directly positively regulates orexin receptor activity) PMID:9491897
- NMU (neuromedin U): enables, IDA (part of neuropeptide signaling pathway; has input NMUR2; directly positively regulates neuropeptide receptor activity) PMID:15331768; IDA (part of neuropeptide signaling pathway; has input NMUR1; directly positively regulates neuropeptide receptor activity) PMID:15331768; IDA (part of phospholipase C-activating G protein-coupled receptor signaling pathway; occurs in extracellular region; has input NMUR1; directly positively regulates G protein-coupled receptor activity) PMID:15331768; IDA PMID:35440625
- NPFF (neuropeptide FF-amide peptide precursor): enables, IDA (part of neuropeptide signaling pathway; has input NPFFR1; directly positively regulates neuropeptide receptor activity) PMID:11024015; IDA (part of neuropeptide signaling pathway; has input NPFFR2; directly positively regulates neuropeptide receptor activity) PMID:11024015
- NPS (neuropeptide S): enables, IDA PMID:16720571; IDA (part of phospholipase C-activating G protein-coupled receptor signaling pathway; has input NPSR1; directly positively regulates neuropeptide receptor activity) PMID:26865629
- NPVF (neuropeptide VF precursor): enables, IDA (part of neuropeptide signaling pathway; occurs in extracellular region; has input NPFFR1) PMID:11025660; IDA (has input NPFFR1) PMID:18752651
- NPY (neuropeptide Y): enables, IDA PMID:1321422; IDA PMID:7592910
- PCSK1N (proprotein convertase subtilisin/kexin type 1 inhibitor): enables, ISS (part of regulation of feeding behavior; has input GPR171; directly positively regulates G protein-coupled peptide receptor activity)
- TAC1 (tachykinin precursor 1): enables, IDA (part of positive regulation of mast cell degranulation; directly positively regulates mast cell secretagogue receptor activity) PMID:34789875; IDA (has input MRGPRX2) PMID:39725036

Shown not to apply (1):
- NPVF : enables, IDA PMID:18752651

Further genes annotated to more specific terms (30):
GHRH, PYY3, NTS, NPPA, NMB, GAL, PYY, UCN3, CARTPT, CCK, SPX, ADCYAP1, UCN, PENK, OXT, ASIP, VGF, QRFP, ECRG4, PNOC, CORT, AGRP, CRH, UCN2, CALCB,
PPY, AVP, PRLH, GRP, VIP

Identifier: GO:0160041
Parent terms: is a receptor ligand activity
Child terms with annotated genes: neuropeptide hormone activity (34)
